Vibrio cholerae M66-2: curated Gene Ontology annotations
Source: UniProt-GOA
Evidence codes: ISS sequence or structural similarity

glycerol kinase activity (molecular function, GO:0004370)
- glpK (Glycerol kinase): enables, ISS

protein homodimerization activity (molecular function, GO:0042803)
- hemF (Oxygen-dependent coproporphyrinogen-III oxidase): enables, ISS

ribonucleoside triphosphate phosphatase activity (molecular function, GO:0017111)
- VCM66_0660 (Inosine/xanthosine triphosphatase): enables, ISS

transaldolase activity (molecular function, GO:0004801)
- tal (Transaldolase): enables, ISS

glycerol metabolic process (biological process, GO:0006071)
- glpK: involved in, ISS

extracellular region (cellular component, GO:0005576)
- prtV (Pre-pro-metalloprotease PrtV): located in, ISS
